# Pms1 (PMS1 homolog 1, mismatch repair system component)

Organism: Mus musculus
Source: RegNetwork

Targets (5):
Msh2 Msh3 Ewsr1 Msh6 Mlh1
